ZEB1 (zinc finger E-box binding homeobox 1)
Homo sapiens, ChEA3 tissue library, lymphatic

Content: genes co-expressed with the factor in samples of this tissue

Co-expressed genes (300):
TRAJ27, MTRNR2L11, BACH2, MTRNR2L10, PRDM4, AKT3, DNAJC19P5, MTRNR2L6, NECTIN4-AS1, PATL1, HIVEP2, TRAJ32, HLA-U, TRAJ35, CD55, AC074338.4, ARID5B, TRAJ16, NFAT5, HIVEP1, GATAD2B, ATP5MFP6, MTRNR2L8, TIAM2, MLLT10,
TRAJ22, AC010733.5, RP11-392O18.2, AC131263.1, AC004824.1, AC004824.2, RP11-14I17.1, BAZ1A, SNX9, FOXP1, IGKV1-6, PRDM2, CTD-2017C7.3, EIF2AK3, RP11-1113L8.6, AL691477.1, PHF3, DIAPH2, IGKV3D-7, AC005086.2, HMGN1P2, GOLGA5P1, CUBN, SETD2, AGO2,
TRAJ37, TRBV24-1, RNF38, TRAJ25, PHACTR2P1, MTRNR2L2, ZSWIM6, TRAJ46, ANKRD40, IGKJ4, KAT6A, SLAIN2, STC1, IGKJ1, OR7A5, MXI1, FGF9, H2AZP4, KAT6B, MT1XP1, CCR7, RAB21, OTUD4, KLF3, TP53BP2,
AP000936.1, RP1-128O3.5, SESTD1, IGHJ3, UBE2V1P1, SESN3, PPTC7, USP24, ERC1, RPS6KB1, KMT2A, CDR2, PPFIA1, CCNI, RFX7, TMOD3, TRAJ9, SEC24B, ZNF571, MTRNR2L1, TRAJ50, DNMBP, IGLJ3, PHLPP2, RLF,
TRAJ20, TCP11L2, OR7E26P, SERPINB9, ZHX2, GNA13, SLC12A6, SP1, REL, CYP2F2P, PLEKHA1, TRAJ6, IGKJ3, TNFAIP6, BRAF, SPEN, TPT1P10, CCSER2, AC007347.1, TPM3P7, NFE2L2, CD44, AC090154.1, RPL21P123, DYRK1A,
TET2, VN1R83P, IGKV3-20, NPM1P26, MED13, HIF1A, KRAS, IGLV5-37, RP11-62J1.3, GAB2, B4GALT1, RPL35P3, IGLV2-28, RP11-712B9.6, TXNL4B, ETV3, STAM, CEP170, AIG1P1, TLK2, FBXO30, EREG, RPL36AP33, RBM27, RPS12P27,
ZNF398, DSC1, WDR44, CTD-2007N20.1, ATXN7, RP11-113K21.1, ADAMTS9, POLK, SYNJ2, DCAKD, TRAJ29, SERPINB2, SMAD3, IL1RN, RP5-1063M23.3, TAB2, TNFSF15, RNMT, TRAJ21, IDS, FBXL20, PELI1, WAPL, ICE1, ZNF609,
TRAV39, MIMS1, IGHV6-1, TMF1, TRAJ26, TRAJ55, PIAS1, TRAJ23, BACH1, ABTB3, GID4, IGKJ5, DCUN1D2, JARID2, ANKRD17, TRAV38-2DV8, PCGF5, ZRANB1, IGHV2-26, RP11-603J24.9, LMBR1, RP11-274B21.13, MTRNR2L5, PDLIM1P4, ATXN7L1,
TRAJ2, EZR, UBE2R2, IGKV1OR2-11, IGKV1OR2-9, PRRC2C, PKNOX1, RP11-537I16.2, WHAMM, CTD-2339M3.1, CDK12, IL1B, KMT2E, SEC24A, NSD3, TMCC1, RP11-539G18.1, CTA-276O3.4, AC024060.1, HOOK3, KLF7, ETV6, RPL23AP51, SIPA1L1, TRAV12-1,
SRARP, GJC1, CHRAC1, AC090094.1, RP11-635N19.2, AP001052.1, RP11-665C16.1, TRAJ33, HK2, KDM3A, TRAJ12, AC093826.1, CTD-2370N5.3, IGKJ2, ATXN2, NAF1, CXCL3, CACYBPP1, PRXL2C, MAPK1IP1L, QRSL1P3, TTBK2, FNIP2, WFIKKN2, RSBN1,
TRAJ36, CACNB4, IGHJ4, PHLPP1, MBNL2, ZNF134, TRAJ45, CTD-2568A17.1, SYT15, ZNF175, FOXN3, TACR1, ANGPTL7, WAC, RNGTTP1, LY9, CXCL5, CNST, RPS27P16, LCA5, CLIP1, SAMD8, FEM1C, ZNF385D, RPS16P5,
RP11-201O14.2, PAPOLG, C12orf42, TRBV18, OLA1P3, NAV1, USP25, NCOA1, TRAJ1, RP11-1277A3.2, CTTNBP2NL, RP11-288K12.1, CTD-2381F24.1, OXSR1, BRAP, NIPBL, RP11-256K9.1, LRRC8C, RP11-677N16.1, SIN3A, RCAN3, NFKB1, AC073072.1, ERO1A, AGFG1
